Organism: Caenorhabditis elegans
Source: Alliance of Genome Resources disease annotations
Evidence codes: IEA electronic annotation

Associated genes (1):
- nrd-1 (CID domain-containing protein): implicated via orthology, IEA based on SCAF4 (Hsa)

Disease: Fliedner-Zweier syndrome
A syndromic intellectual disability characterized by variable manifestations including mild intellectual disability, seizures, behavioral abnormalities, and skeletal and structural anomalies that has material basis in heterozygous mutation in the SCAF4 gene on chromosome 21q22.
Identifier: DOID:0070653
Synonyms: FZS; SCAF4-related syndromic intellectual disability
Parent terms: is a autosomal dominant disease; is a syndromic intellectual disability
